# Dysentery

Organism: Homo sapiens
Source: Harmonizome dataset DISEASES Text-mining Gene-Disease Association Evidence Scores 2025
Set type: disease
Association: gene-disease associations from automated text-mining of biomedical literature
Measurement: association by text-mining

An intestinal infectious disease that involves inflammation of the intestines, especially colon, due to chemical irritants, bacteria, protozoa, or parasitic worms, which results in severe diarrhea with passage of mucus and blood. (Human Disease Ontology, DOID_12384)

Genes (390):
STX2, ST8SIA2, STX1A, IL1B, IL6, TNF, ALB, IL10, MGAM, SI, VIPR1, IFNG, LTF, AMY2A, ATP12A, ATP4A, TLR4, CD4, CXCL8, CASP3, AMY2B, OCLN, RNF112, PTGS2, AMY1B,
GPT, AKT1, IL4, BCL2, INS, MPO, IL17A, SLC9A3, TJP1, CRP, STH, MUC2, NFKB1, GPX7, GPX5, GPX6, GPX8, GPX3, GPX2, ACTB, NFKBIA, IL1A, TLR2, JUN, EMD,
CD8A, MYD88, CASP9, PRSS57, TGFB1, HMOX1, PPARG, CLDN7, IL2, ACHE, PXDNL, PXDN, SLC26A3, CLDN1, PIK3CD, BAX, PIK3CG, ANXA5, PIK3CB, STAT3, CYCS, AIG1, GAPDH, MXI1, ESPL1,
PIK3CA, TP53, MTOR, IL18, CASP8, CPA5, CCL2, CASP1, CFTR, PNLIP, BCHE, MAPK3, IL13, MMP9, TYR, ACE, CTRB2, IL22, CTRB1, GALP, FOS, CABP5, IL5, CLPP, XDH,
GPT2, ERVW-1, FOXP3, ACE2, TLR5, PTGS1, AKR1B1, SLC9A2, SLC2A4, RAD51, PTPN1, WASL, HSPD1, CPE, GSR, SPI1, CYP3A4, CDK2AP1, ERV3-1, ERVFRD-1, SLC5A1, CTNNB1, FUT2, NOD2, CD248,
NLRP3, REG3G, NFE2L2, NOD1, NQO1, ICAM1, TAC1, KIR2DL4, TLR9, CWC15, CREB1, PPIG, CSF2, CYP2E1, MAOA, GUCA2B, CAMP, CYP1A2, GUCY2C, MAOB, TPI1, MAPK8, KNG1, HP, IKBKB,
BCL2L1, EGF, MDH2, LEP, NOS2, KEAP1, OPRM1, CCND1, CLDN2, MYO1C, SRC, MMP2, ASZ1, STAT1, VIP, TBL1X, FN1, MARVELD2, GCG, CDC42, CDH1, CALM3, IGLL5, ATG5, DEFB4A,
SLC12A2, PIGR, CTTNBP2, FFAR2, GUCA2A, DPP4, CCK, AHR, HSPA4, EGFR, TLR3, PARP1, JAK2, EIF2AK3, CALML4, CALML6, BDNF, CALML3, CALML5, ESR1, CHUK, CLDN4, NPR3, TJP2, GPKOW,
CLCA1, GUCY2D, MUC5AC, ELANE, HSP90AA1, CXCL10, GAL, WAS, GRPEL1, G6PC3, SIRT1, CLCA2, VCAM1, GUSB, IKBKG, TFF3, FURIN, ZNF224, ODC1, OXA1L, REL, CPB1, PIK3C3, FABP2, G6PC2,
IGF1, IFNB1, GSK3B, CCL5, CCL3, DEFB1, CXCL1, MYH14, APAF1, LY96, GAST, CLCA4, MYC, IFNA1, BECN1, ADCY10, TXN, AOC1, CLPX, HIF1A, CSF3, DNAH8, CCL20, HMGCR, CD40,
HSP90AB1, GOLPH3, CYP2C9, CYP2D6, NLRC4, SH2D3A, PRKACG, F3, SREBF1, REG3A, CDK2, PCNA, BIRC5, PRKACA, PPARA, PRKACB, SHF, SERPINA1, RPL3, QTRT1, LOX, RPS16, SH2D3C, PAPSS1, RHOA,
ZNF185, CASP7, CBS, SLCO6A1, ANKRD49, CYBB, SLC9A8, XIAP, MMP3, PPP1CA, HRH2, RPS23, TLR7, ALOX5, LRBA, ATG16L1, CYP2C19, SDSL, SLC2A2, SETD1A, DIABLO, H1-1, NR1H4, RELA, ITGAM,
VCL, NOS3, PYY, NR1I2, MUC4, NCF1, CCR5, HMGB1, FASLG, LMLN, TRPV1, GSDMD, MLN, MYO1B, TNFSF11, SST, ALPI, POMC, IRF3, CTRL, ITGAX, FFAR3, CCNL2, REG1B, SYK,
INSR, CD86, TRAF6, CYP51A1, DNAJC28, ARF6, CLDN3, LPO, MGAM2, TMPRSS2, ADIPOQ, SUN5, CGN, MMP1, LALBA, CLEC7A, CCL4, BACE1, PFN4, ORM2, SLC35A2, DHFR, PFN3, CD40LG, LCN2,
GP2, APP, TTR, RAB5A, SERPINF2, AGT, HAMP, IL7, HCAR2, ABCG2, ANO1, ABCB1, PTGER3, ATG12, RAB7B, LSR, DEFB103A, VIL1, ORM1, TFRC, EIF2AK2, TRPT1, CCNA2, GALM, KDR,
RNF103, SETD1B, CCNB1, IL9, CLDN15, NFE2, H6PD, TYRP1, CTSB, CYP7A1, SERPINB1, CYTH1, MYLK3, R3HCC1L, LPL
